Organism: Homo sapiens
Source: miEAA, NPInter mature

microRNAs (1):
- hsa-miR-195-3p

microRNA set: RN7SL23P
